Disease: distal myopathy with rimmed vacuoles
Species: Drosophila melanogaster
Database: Alliance of Genome Resources disease annotations
Description: A distal myopathy that is characterized by adult onset of muscle weakness affecting the distal upper and lower limbs, which may result in walking difficulties, as well as proximal weakness of the shoulder girdle muscles and that has material basis in by heterozygous mutation in the SQSTM1 gene on chromosome 5q35.
Identifier: DOID:0081363
Synonyms: distal myopathy, with or without rimmed vacuoles
Parent terms: is a autosomal dominant disease; is a distal myopathy
Evidence codes: IEA electronic annotation

Associated genes (1):
- ref(2)P (refractory to sigma P): implicated via orthology, IEA based on SQSTM1 (Hsa)
